Organism: Homo sapiens
Source: Rat Genome Database Pathway Ontology annotations
Evidence codes: EXP inferred from experiment; TAS traceable author statement

Genes annotated directly (2):
- PTGS1 (prostaglandin-endoperoxide synthase 1): EXP from SMPDB; TAS PMID:23719833
- PTGS2 (prostaglandin-endoperoxide synthase 2): EXP from SMPDB; TAS PMID:23719833

Genes annotated directly: EXP from SMPDB (27):
AKR1C3, ALOX12, ALOX12B, ALOX15, ALOX15B, ALOX5, CBR1, CYP2B6, CYP2C8, CYP2E1, CYP2J2, CYP2U1, CYP4A11, CYP4F2, CYP4F3, CYP4F8, EPHX2, GGT1, GPX1, LTA4H, LTC4S, PLA2G4B, PRXL2B, PTGDS, PTGES,
PTGIS, TBXAS1

Further genes annotated to more specific terms (32):
- UGT2B15 (UDP glucuronosyltransferase family 2 member B15)
- ABCC2 (ATP binding cassette subfamily C member 2)
- CYP2D6 (cytochrome P450 family 2 subfamily D member 6 (gene/pseudogene))
- UGT1A6 (UDP glucuronosyltransferase family 1 member A6)
- CYP3A4 (cytochrome P450 family 3 subfamily A member 4)
- DNAJB11 (DnaJ heat shock protein family (Hsp40) member B11)
- ABCC1 (ATP binding cassette subfamily C member 1 (ABCC1 blood group))
- UGT1A1 (UDP glucuronosyltransferase family 1 member A1)
- ABCB1 (ATP binding cassette subfamily B member 1)
- ABCC3 (ATP binding cassette subfamily C member 3)
- SULT2A1 (sulfotransferase family 2A member 1)
- SULT1A4 (sulfotransferase family 1A member 4)
- PDIA4 (protein disulfide isomerase family A member 4)
- CYP2A6 (cytochrome P450 family 2 subfamily A member 6)
- PDIA2 (protein disulfide isomerase family A member 2)
- ABCC4 (ATP binding cassette subfamily C member 4 (PEL blood group))
- ABCG2 (ATP binding cassette subfamily G member 2 (JR blood group))
- HSP90B1 (heat shock protein 90 beta family member 1)
- SULT1E1 (sulfotransferase family 1E member 1)
- GSTT1 (glutathione S-transferase theta 1)
- CYP1A2 (cytochrome P450 family 1 subfamily A member 2)
- PPIB (peptidylprolyl isomerase B)
- SDF2L1 (stromal cell derived factor 2 like 1)
- PDIA6 (protein disulfide isomerase family A member 6)
- HYOU1 (hypoxia up-regulated 1)
- SULT1A3 (sulfotransferase family 1A member 3)
- UGT1A9 (UDP glucuronosyltransferase family 1 member A9)
- HSPA5 (heat shock protein family A (Hsp70) member 5)
- ERP29 (endoplasmic reticulum protein 29)
- GSTP1 (glutathione S-transferase pi 1)
- ABCC5 (ATP binding cassette subfamily C member 5)
- SULT1A1 (sulfotransferase family 1A member 1)

Pathway: paracetamol drug pathway
The pharmacokinetics/pharmacodynamics of paracetamol, a widely used analgesic, known as acetaminophen (APAP). The analgesic effect is believed to be due to the inhibition of prostaglandins biosynthesis. Paracetamol overdose is associated with hepatic toxicity and a leading cause of liver failure. Genetic variations can result in changes in drug availability and can cause differences in the response of the organism to the drug.
Identifier: PW:0001524
Synonyms: acetaminophen drug pathway
Parent terms: is a analgesic and/or antipyretic drug pathway
Child terms with annotated genes: paracetamol pharmacokinetics pathway (33)
